Compounds and their targets, Probes & Drugs
Organism: Homo sapiens

PD040484: SLC6A3 (biochemical pActivity 5.46)
PEMOLINE: SLC6A3 (biochemical pActivity 5.46; cellular pActivity 6.33); RAB9A (biochemical pActivity 5.9)
Capadenoson: SLC6A3 (biochemical pActivity 5.5); ADORA1 (agonist, partial agonist; biochemical pActivity 10.0; cellular pActivity 8.96; drug target)
PD117449: SLC6A3 (biochemical pActivity 5.55); SLC6A2 (biochemical pActivity 6.04); SLC6A4 (biochemical pActivity 6.58)
ISOPILINE: SLC6A3 (biochemical pActivity 5.6); DRD1 (biochemical pActivity 5.01); DRD2 (biochemical pActivity 4.52)
Threo-N-ethylritalinol hydrochloride: SLC6A3 (biochemical pActivity 5.63)
BMS-505130: SLC6A3 (biochemical pActivity 5.68; cellular pActivity 5.38); SLC6A2 (biochemical pActivity 5.34; cellular pActivity 5.04); SLC6A4 (biochemical pActivity 9.32; cellular pActivity 9.34)
PD177957: SLC6A3 (biochemical pActivity 5.72); SLC6A2 (biochemical pActivity 5.77); SLC6A4 (biochemical pActivity 6.81)
(+/-)-threo-Methylphenidate amide: SLC6A3 (biochemical pActivity 5.76)
PD092448: SLC6A3 (biochemical pActivity 5.78); SLC6A2 (biochemical pActivity 6.74); SLC6A4 (biochemical pActivity 7.06)
PD177858: SLC6A3 (biochemical pActivity 5.8)
PD217112: SLC6A3 (biochemical pActivity 5.8)
(+/-)-threo-N-(2-Phenylethyl)ritalinol: SLC6A3 (biochemical pActivity 5.84)
GZ-793A: SLC6A3 (biochemical pActivity 5.84); SLC18A2 (biochemical pActivity 7.54); SLC6A4 (biochemical pActivity 5.03)
DASB: SLC6A3 (biochemical pActivity 5.85); SLC6A2 (biochemical pActivity 5.87; cellular pActivity 5.29); SLC6A4 (biochemical pActivity 8.96; cellular pActivity 8.96)
PD181503: SLC6A3 (biochemical pActivity 5.91); SLC6A2 (biochemical pActivity 5.89); SLC6A4 (biochemical pActivity 6.75)
PD007897: SLC6A3 (biochemical pActivity 5.92)
PD092436: SLC6A3 (biochemical pActivity 5.96); SLC6A2 (biochemical pActivity 7.55); SLC6A4 (biochemical pActivity 7.02)
PD189144: SLC6A3 (biochemical pActivity 5.97; cellular pActivity 5.97); SLC6A2 (biochemical pActivity 5.66; cellular pActivity 5.66); SCN2A (biochemical pActivity 6.22; cellular pActivity 6.22)
PD180915: SLC6A3 (biochemical pActivity 5.98); SLC6A2 (biochemical pActivity 5.7); SLC6A4 (biochemical pActivity 6.89)
(+/-)-threo-Benzylphenidate: SLC6A3 (biochemical pActivity 5.99)
ethcathinone: SLC6A3 (biochemical pActivity 5.99); SLC6A4 (biochemical pActivity 5.67)
FEMOXETINE: SLC6A3 (biochemical pActivity 5.99); SLC6A4 (biochemical pActivity 8.04); SLC6A2 (biochemical pActivity 6.92)
BI_0153: SLC6A3 (biochemical pActivity 6.07); ALOX5AP (biochemical pActivity 6.17)
(+/-)-threo-N-Propargylmethylphenidate: SLC6A3 (biochemical pActivity 6.09)
PD089660: SLC6A3 (biochemical pActivity 6.1)
PD179499: SLC6A3 (biochemical pActivity 6.12); SIGMAR1 (biochemical pActivity 5.76)
(+/-)-threo-4'-Ethylmethylphenidate: SLC6A3 (biochemical pActivity 6.13)
(2R,3R)-iodoreboxetine: SLC6A3 (biochemical pActivity 6.14); SLC6A4 (biochemical pActivity 6.19)
PD177830: SLC6A3 (biochemical pActivity 6.17)
PD177860: SLC6A3 (biochemical pActivity 6.18)
(+/-)-threo-N-(4-Phenylbutyl)ritalinol: SLC6A3 (biochemical pActivity 6.21)
(+/-)-threo-N-Allylmethylphenidate: SLC6A3 (biochemical pActivity 6.22)
PD046896: SLC6A3 (biochemical pActivity 6.22); SLC6A4 (biochemical pActivity 6.93)
PD120514: SLC6A3 (biochemical pActivity 6.25)
PD177824: SLC6A3 (biochemical pActivity 6.27)
PD181965: SLC6A3 (biochemical pActivity 6.28)
PD177836: SLC6A3 (biochemical pActivity 6.34)
Threo-ritalinol hydrochloride: SLC6A3 (biochemical pActivity 6.35)
PD092428: SLC6A3 (biochemical pActivity 6.38); SLC6A4 (biochemical pActivity 7.0); SLC6A2 (biochemical pActivity 7.77)
